MP:0003442 decreased circulating glycerol level
Mus musculus, Enrichr library MGI Mammalian Phenotype 2017

Set type: genes associated with a phenotype

Genes (23):
Bscl2, Ces1g, Crb2, Dop1b, Elk4, Entpd1, Entpd6, Epb41l5, Gsk3a, Gys2, Mgll, Mindy1, Nsun2, Osbpl3, P2rx7, P2ry13, Rpn2, Scube3, Setmar, Slc25a4, Thrb, Ushbp1, Ypel4
